# U7 snRNP

Organism: Macaca mulatta
Source: Gene Ontology annotations
Aspect: cellular component
Evidence codes: IBA biological aspect of ancestor; IEA electronic annotation

A ribonucleoprotein complex that contains the U7 snRNA and is required for the 3'-end processing of replication-dependent histone pre-mRNAs.

Genes annotated directly (4):
- LSM10 (LSM10, U7 small nuclear RNA associated): part of, IEA
- LSM11 (LSM11, U7 small nuclear RNA associated): part of, IBA; IEA
- SNRPB (small nuclear ribonucleoprotein polypeptides B and B1): part of, IEA
- SNRPG (small nuclear ribonucleoprotein polypeptide G): part of, IEA

Identifier: GO:0005683
Synonyms: snRNP U7
Parent terms: is a small nuclear ribonucleoprotein complex
